Compound: FR 139317
Species: Homo sapiens
Database: Probes & Drugs

Targets (8):
- CYP1A2 (cytochrome P450 family 1 subfamily A member 2): biochemical pActivity 4.4
- CYP2C9 (cytochrome P450 family 2 subfamily C member 9): biochemical pActivity 5.2
- CYP3A4 (cytochrome P450 family 3 subfamily A member 4): biochemical pActivity 4.8
- EDNRA (endothelin receptor type A): inverse agonist; biochemical pActivity 7.6
- EDNRB (endothelin receptor type B): biochemical pActivity 5.14
- HSD17B10 (hydroxysteroid 17-beta dehydrogenase 10): biochemical pActivity 4.4
- LEF: biochemical pActivity 4.5
- SLC17A5 (solute carrier family 17 member 5): cellular pActivity 4.7
